Organism: Drosophila melanogaster
Source: Gene Ontology annotations
Aspect: biological process
Evidence codes: IEA electronic annotation; IEP expression pattern; IMP mutant phenotype

Genes annotated directly (17):
- upd2 (unpaired 2): involved in, IMP PMID:32490812
- bun (bunched): involved in, IMP PMID:21926302
- NijA (Ninjurin A): involved in, IEA
- Alr: involved in, IEP PMID:18485344; IMP PMID:18485344
- dome (domeless): involved in, IMP PMID:32490812
- wg (wingless): involved in, IMP PMID:32490812
- jing (jing): involved in, IMP PMID:18036784
- Stat92E (Signal-transducer and activator of transcription protein at 92E): involved in, IMP PMID:32490812
- rgn: involved in, IEP PMID:18485344; IMP PMID:18485344
- NijB (Ninjurin B): involved in, IEA
- Myc (Myc): involved in, IMP PMID:32490812
- p53 (p53): involved in, IMP PMID:16920621
- Mmp1 (Matrix metalloproteinase 1): involved in, IEP PMID:18485344; IMP PMID:18485344; IMP PMID:32490812
- upd1 (unpaired 1): involved in, IMP PMID:32490812
- NijC (Ninjurin C): involved in, IEA
- RnrL (Ribonucleoside diphosphate reductase large subunit): involved in, IMP PMID:21926302
- aspr (asperous): involved in, IMP PMID:32490812

Further genes annotated to more specific terms (5):
- Idgf1 (Imaginal disc growth factor 1)
- rdo (reduced ocelli)
- Spn88Eb (Serpin 88Eb)
- Sxl (Sex lethal)
- tra (transformer)

GO term: tissue regeneration
The regrowth of lost or destroyed tissues.
Identifier: GO:0042246
Parent terms: is a regeneration; is a developmental growth; is a animal gross anatomical part developmental process
Child terms with annotated genes: epithelium regeneration (5)
